Organism: Mus musculus (genes given as human orthologs)
Source: Harmonizome dataset MPO Gene-Phenotype Associations
Set type: phenotype
Association: gene-phenotype associations from phenotyping studies of knockout mice
Measurement: association by various assays depending on phenotype

Genes (38):
AGTR2, ARL3, ATF4, CFTR, COL5A3, E2F1, EGFR, EPGN, FAH, FBXL20, FGF10, FGFR2, GCG, GCGR, GRB10, HLX, IFT88, LEP, ONECUT1, OPRM1, PBX1, PDPK1, PDX1, PKD1, PLVAP,
PPARG, PPT2, PROX1, RDH10, RFX6, SEC23B, SERPINF1, SIK3, SIRT1, SLC2A2, THBS1, TK1, TLE3

Set: abnormal pancreas size
A deviation from the normal size of the pancreas. (Human Phenotype Ontology, HP_0012094)
Link: http://www.informatics.jax.org/searches/Phat.cgi?id=MP:0009106
